# NONHSAG037835

Organism: Homo sapiens
Source: miEAA, NPInter mature

microRNAs (27):
hsa-miR-106a-3p, hsa-miR-106b-3p, hsa-miR-129-5p, hsa-miR-1298-5p, hsa-miR-20b-3p, hsa-miR-300, hsa-miR-302a-3p, hsa-miR-302b-3p, hsa-miR-302d-3p, hsa-miR-323a-3p, hsa-miR-330-3p, hsa-miR-33a-3p, hsa-miR-33b-3p, hsa-miR-340-5p, hsa-miR-372-3p, hsa-miR-373-3p, hsa-miR-381-3p, hsa-miR-382-5p, hsa-miR-519d-3p, hsa-miR-520a-5p, hsa-miR-520b-3p, hsa-miR-520c-3p, hsa-miR-520d-5p, hsa-miR-520e-3p, hsa-miR-526b-3p,
hsa-miR-6835-3p, hsa-miR-93-3p
